positive regulation of vascular associated smooth muscle cell differentiation
Bos taurus, Gene Ontology annotations

Any process that activates or increases the frequency, rate or extent of vascular smooth muscle cell differentiation.

Identifier: GO:1905065
Synonyms: positive regulation of vascular smooth muscle cell differentiation; positive regulation of VSMC differentiation; up regulation of vascular associated smooth muscle cell differentiation; up regulation of vascular smooth muscle cell differentiation; up regulation of VSMC differentiation; up-regulation of vascular associated smooth muscle cell differentiation
Parent terms: is a positive regulation of smooth muscle cell differentiation; is a regulation of vascular associated smooth muscle cell differentiation
Regulates: positively regulates vascular associated smooth muscle cell differentiation
Child terms with annotated genes: positive regulation of aortic smooth muscle cell differentiation (1); positive regulation of cardiac vascular smooth muscle cell differentiation (1)
Aspect: biological process
Evidence codes: IEA electronic annotation

Genes annotated directly (1):
- ENG (endoglin): involved in, IEA

Further genes annotated to more specific terms (2):
EFEMP2 GPER1
